# ZFP14 (ZFP14 zinc finger protein)

Organism: Homo sapiens
Source: ChIP-Atlas target genes
Method: ChIP-seq peaks within 1 kb of the transcription start site, averaged over public experiments; at most 1,000 genes are listed

Genes ranked by mean peak score (282):
NPAS4, XKR7, MTRNR2L2, IQSEC3, MTRNR2L8, RANBP3, HTR5A, RAB37, CELSR3, FITM2, L1CAM, CHGB, GLRA1, EEA1, EPHA10, CPLX2, PCK2, RBM28, CDIP1, FAM161B, COQ6, SLC7A6OS, PRMT7, RFC1, HDAC2,
AATF, MOB4, LEMD3, PIK3R3, TP53I3, KDM3A, UTP11, HEMK2, BARHL1, IRF9, VPS29, RAD9B, WDR36, GUCY1A2, ANKRD36C, PGRMC2, SAYSD1, LRRC59, CENPA, CHCHD6, STX16, ZC3H12D, PCNA, HECTD1, PTPRS,
RBL1, KLF11, H4C12, UBE2Q1, FRMD3, DTD2, AIP, ABRAXAS2, LHFPL5, RPL31, ARHGAP45, KATNA1, NOC3L, HPCA, PMS2, CKLF-CMTM1, CKLF, AIMP2, RAB5B, PLEKHA3, NEURL2, CTSA, ABCC6, MRPL2, KLC4,
ZCCHC7, RNF130, ZFYVE27, VGF, ZNF184, COPS7A, PTP4A2, HMGA1, CERS6, EBAG9, DNAH14, DHDDS, VRK2, SEC23A, H4C15, H4C14, UNC80, CYB5R4, USP17L20, USP17L18, USP17L11, ASCC1, ANAPC16, ARRDC3, SNAP25,
NR1D1, LRRIQ3, FPGT-TNNI3K, FPGT, USPL1, NDUFAF5, HMGB1, ESF1, ZNF473, VRK3, NBPF1, LCLAT1, HDAC4, STAT5B, NAA80, HYAL3, TMEM242, MAPK8IP2, DHCR24, ANKRD36, DPY19L4, G2E3, BCL7B, ZC3HC1, SPOP,
G6PC3, FAM151B, REX1BD, TIGD1, SLC39A3, EIF4E2, GCFC2, USP14, ANAPC11, ALYREF, PUM2, NTSR2, GABARAPL1, THOC3, AK2, E2F6, DNAJA2, ENOSF1, CCDC107, ANK1, PSMF1, EFHD1, CDK5RAP3, DHX40, RMND5A,
AKAP10, GRM1, HBQ1, DLK2, NPRL2, CYB561D2, CDC16, ODC1, MIS18BP1, CRLS1, CNTRL, C5, PRMT5, BRMS1L, PMVK, EPOP, PRKDC, MCM4, PSMD3, EIF3B, CPQ, DDX1, ADGRG6, ZNF843, MTF2,
EIF5A, ZNF292, FAAP20, TTI2, SLC44A4, MNAT1, WDR45B, CEBPD, PET117, KAT14, TINF2, ZNF219, TMEM106B, NOP14, GRK4, KANK1, CNPY3, ACAD9, WBP2, SIRT5, CIMIP6, ZNF451, MRPL45, EEF1AKMT1, CYP8B1,
XYLB, MRNIP, RNF187, POLDIP3, LTV1, DCLRE1C, ALKBH2, SPIDR, SLC25A21, AARS2, TRPC4AP, PAFAH1B2, DHRS4L2, NSFL1C, DCP1A, RAD9A, NAGK, LDAH, CDCA7, FOXN2, DDX18, CDPF1, MRPL3, ZNFX1, GMCL1,
TBC1D15, REXO5, IKZF3, ERI2, SRSF7, MIPOL1, SDHAF3, HLCS, IFT70A, THUMPD2, SLC30A6, RABGGTA, MIA2, CEP295, ZCCHC3, HEATR5A, RBM18, MRRF, SLC35A3, H4C11, DNAJC10, MED23, MAOB, AP3S1, WDR35,
NOL7, CHORDC1, PHAF1, ANKAR, PHF3, MTMR2, KANSL3, ZNF391, TRMT61B, PHF1, SMC3, PHF20, MFAP3, FAM114A2, ARFGAP3, STAMBP, PRPF4, FNBP1, CDC26, UBR2, POLR1B, FAM227B, DTWD1, DCP1B, NANP,
FAM177A1, TXNDC17, KIAA0753, EFCAB13, ANKRD36B, MRTFB, IPO4
